Organism: Mus musculus
Source: Alliance of Genome Resources curated wild-type expression
Aspect: anatomical structure

Genes expressed here (4):
- Nr5a1 (nuclear receptor subfamily 5, group A, member 1): (TS28, immunohistochemistry) PMID:10029587
- Cd2ap (CD2-associated protein): (TS28, immunohistochemistry) PMID:18177421
- Ptprb (protein tyrosine phosphatase receptor type B): (TS28, knock-in reporter) PMID:17360632
- Sparcl1 (SPARC-like 1): (TS28, RNA in situ) PMID:9199668

Further genes annotated to more specific terms (2):
Smoc2 Tnc

Structure: spleen vascular element
Identifier: EMAPA:38100
Parent terms: is a vascular element; part of spleen
Child terms with annotated genes: spleen central arteriole (2); spleen venous sinus (1)
